# OCIAML3

Organism: Homo sapiens
Source: Harmonizome dataset Achilles Cell Line Gene Essentiality Profiles
Set type: cell line
Association: gene-cell line associations by sensitivity of cell line to gene knockdown
Measurement: relative cell proliferation

Human acute myeloid leukemia cell line; established from the peripheral blood of a 57-year-old man with acute myeloid leukemia. (BRENDA Tissue and Enzyme Source Ontology, BTO_0004620)

Increased fitness (366):
RAB11FIP5, RACGAP1, NFIC, LYVE1, SNRNP27, SLC7A2, LOC93432, SNTB2, BCL2L10, PPP4R1L, NFRKB, BBS1, DNM2, POLD4, MAT1A, PSMB5, MRPL12, OXSM, KCNT2, ZNF417, SYTL2, CSF3, BRF2, ST6GALNAC2, PHF11,
CNGB1, CD58, H2AB2, ATG4C, MED13L, EHHADH, ZNF461, CYLD, H2AX, RGL4, CLASRP, GRK1, CPSF1, TSKU, ACTN4, INPP5D, BRSK2, ABHD16B, RPH3A, PPP3CB, OC90, SYT9, METAP1, H1-10, TCF4,
SLC27A5, CASR, SEMA3A, CACNA1I, TRIM41, ZNF217, GGPS1, NIN, ITGA4, ABCC13, ADGRL2, AP3D1, MTRR, SERPINB2, OR12D3, SYT3, UMODL1, SLC16A7, FOXD4L5, PHF23, PFKFB3, INPP5A, GH2, PIK3C2G, ZBTB16,
TAS2R45, DEFB1, ABHD11, DHX8, ZNF738, FFAR3, MYF6, TAS2R9, FOSL2, ZFP91-CNTF, DDIT4, G6PC2, LHX8, ZNF160, RBM25, SLC16A12, SORBS1, PPP1R16A, THOP1, RBX1, CHST1, PMPCB, SNRNP70, CHD6, GJC1,
IDS, COX8A, KIF1C, GTPBP1, GPX4, SLC25A3, DNM1L, CNTF, CABP4, CACNA2D2, ETNK1, DDB1, ARHGDIB, PFN4, PPP1R12B, ALG12, EMX2, MC5R, SULF1, UGCG, DDX51, GRSF1, ARHGAP24, UNKL, SERHL,
ZNF267, PKHD1, GTPBP3, KLRC2, SP4, TTLL4, LBR, POLR2G, NPTN, SLIT2, CD7, RNF13, PIGR, M6PR, ROCK1, FOXC1, PRKN, CHERP, CUL3, CRYAA, SCRT1, PCSK9, TNP1, CRP, PPP1R1A,
IGF2, CSF3R, RPP25, FOXD2, ATOH7, KLRC3, DDX50, HBE1, SNRPG, GRIA2, MED26, DHX36, SLC16A8, RPS6KA4, NKX2-2, ARL3, FPGT, POU2F3, PCDH11X, MNT, SOS1, PRG2, FOXD4L4, LIN52, ZNF84,
XRN2, HNMT, GPX1, NDUFB9, DUX3, ERCC6, ANK2, NTRK3, ZNF135, MAP3K4, IL10RB, CYP27C1, HLA-DPA1, NME1, ABL2, DPP3, PLIN3, ITGB4, IGSF8, CLSTN2, ELAVL2, MIS18BP1, ACAT1, ALDOA, GDF11,
GLYR1, CNTRL, FANCD2, ZFP62, GLUD1, ZNF800, LHX5, ARAP1, PAFAH1B1, CD84, AMD1, ACVRL1, CBX7, GALNS, PLEKHA5, NDUFA5, RAB22A, NME1-NME2, MCM6, PIN1P1, TM9SF2, B3GNT4, NR0B2, SP2, PLA2G2A,
NKX2-5, BTF3P11, ZBTB45, DUS3L, PTGS1, SERHL2, RPL23AP64, MAP2, CPA2, PKD2, SOX30, RGS4, SOX7, GPR31, ADGRD2, PTGIR, GFPT1, PDLIM5, CYSLTR1, AP3S1, DMBX1, SNAPIN, COX6B1, ST6GALNAC4, ADAMTS16,
GTPBP4, PRKCZ, RBM5, MEF2C, PLEKHG3, H3-5, FXN, CHDH, EN2, SLAMF7, PRTN3, ZNF45, WNT2B, NPTXR, LAD1, GK, ZNF587, C11orf24, CALML4, PLCD3, NF1, ESCO1, OR10S1, P3H2, ZNF37A,
MLC1, ADSS1, PHACTR4, TBXT, NMRAL1, BTNL3, GNPNAT1, AHR, IL13, HSP90B1, AEBP1, TRPV3, INTS3, RNF130, ZZEF1, CAD, IMPDH2, NDUFB2, UBE2I, MGP, MYLIP, CRX, KCNK4, CHRNB2, DIP2A,
CYP11B2, PARP1, CBLIF, PTGER3, SULT1C2, POLR3B, ATP6V1B2, ENC1, NDOR1, SIX6, RAB14, NOTCH1, UGGT1, PTENP1, ZNF320, TLR5, ZNF322, TBC1D25, PAN2, PSMD4, PEX3, CD4, ARPC2, EPM2A, IGF2R,
LIPH, ZNF747, ALDH8A1, SERPINB5, BBS4, DAG1, KIF17, LIPE, H4C9, ALS2CL, PRICKLE4, THBS3, APOC3, LRP12, KRT79, SFSWAP, PTAFR, SLC6A9, UBR2, EVPL, PCSK6, ACCS, PRDM4, C5AR1, CELSR1,
H2AC25, ZFP36L1, KCNA6, PSMD12, ZNF83, JMJD6, B4GALNT4, GRM6, FBXW4P1, CYP11A1, UBC, PRKAR1A, IGF1, ERCC1, HLA-DRB5, GPR146

Decreased fitness (290):
NDUFA2, RPS6KA1, SPI1, HOXA13, FBXO24, ZNF273, DOCK2, MMP19, SMARCA1, TSHZ2, CISH, LMO1, RNF212, PHLPP1, ZBTB3, ATP8B1, TMLHE, TAS2R60, MAP7D1, OR2L13, CHI3L1, PSIP1, SLC16A9, OR1S2, ATP1A3,
NEK2, PDCL, ZEB2, PCGF6, ZNF333, BCOR, H1-7, CARM1, PLK4, TAS2R4, LGI1, PLSCR1, TOM1, SLC13A1, HAND2, ZFP37, PIK3R5, ALDH2, TMED6, KRT75, ZNF708, KRT6B, WWTR1, PPTC7, DLG2,
CCR1, THADA, CEBPA, NELL2, NRAS, NR3C2, EPCAM, RYBP, IRGC, ZNF676, SLK, RGS18, IMPA2, UGT1A7, LPA, INSM2, PADI3, ERBB2, FAHD1, PIP4K2C, GPR143, ASF1B, TFAP4, SLC10A6, ZNF43,
CUL9, PTS, CNBP, KIF5B, ADAM12, SENP8, DPYS, ACOT4, TADA3, CTSC, PRR15L, OLFM1, SLC37A1, ZNF347, JOSD1, FGD1, HERC1, UBE4B, VSX2, F2RL1, KRT23, PNLIPRP1, GABRB3, DERA, NFAT5,
VPS37A, PLPP2, LAPTM4A, PKMYT1, MAP3K8, BPNT2, SOCS4, KRT7, HOXB8, PHLPP2, CELA1, PIGK, KRT3, EGFL6, PPP1R3F, KRT6C, CST4, RING1, MRGPRD, PYROXD1, ATP6V1C2, PPP4R1, TPK1, APOBEC3F, NR4A3,
SLC9A8, RAB19, OGFOD1, CYBA, TMEM234, RAPSN, LUC7L, TRPV2, TFCP2L1, TLE3, PLA2G6, HADHB, GLRX2, FGF22, MAPK9, WFDC11, HARS2, LRCH4, GTF2I, RHOT1, CD1C, RANBP1, RTP1, TCN2, DECR1,
CASP14, DGKH, TP53BP1, PITPNM1, KCNN2, ADH6, CIB4, AGAP5, TRNT1, SLC6A20, ACADL, A2ML1, JUNB, AGAP2, DCP1A, ADIPOR2, LILRP2, SHC4, SLC9A5, OTUD7B, CAPN12, LAMP1, LHB, MADD, FBP2,
APOH, MAN2A2, GGT1, PCDHAC1, FUT8, VPS11, USP49, PSKH1, HMMR, NRTN, EBF1, CLK3, PMS2, STX5, STK17B, CTSH, SOX9, PIP5KL1, PDHA2, ZNF100, ZNF728, ULBP3, UHMK1, STAT5A, CDK6,
TMC7, EFNA2, SPTLC1, MBD6, TEAD3, CWC15, NUB1, IRF8, TGFA, ACHE, NFKBIA, GPAT4, PDPK1, PLPP4, CDS1, SSX7, PCYOX1, SLC4A2, ADAM17, STX1B, MBOAT7, RARRES1, MFNG, CBL, ADAM9,
IRAG2, ZNF93, CDKL3, CPA6, PER2, ST8SIA2, SLC29A3, CBFB, HDAC8, ORM2, UGT2B15, GGT3P, H1-9P, ALDOC, PRRG4, DCST1, IL26, GK5, ZNF208, YWHAZ, ATR, TM7SF2, ZNF529, ARG2, SLC22A9,
H2AC6, CD59, ZNF92, IFNA7, KCNJ9, H2BC13, RPL22, KRT4, CTDSP1, GGTLC1, SLC5A9, SYT10, SMAD4, IFNA17, TECTA, ZNF775, ATP2B1, KCNA1, MVD, SYNCRIP, TAOK1, CNGA1, DCLK3, LTBR, RABIF,
MMP2, CBS, GAP43, NME3, ZNF79, H1-8, MAD1L1, CD34, INHBC, PCDHA10, CBLL1, ACKR5, ABHD2, MAPK4, POLR2B
